# positive regulation of cellular process (GO:0048522)

Organism: Caenorhabditis elegans
Source: WormEnrichr library Coexpression Predicted GO Biological Process 2018
Set type: genes predicted for the term from their co-expression with genes already linked to it

Genes (71):
aap-1, aka-1, apr-1, athp-2, C04B4.2, ced-5, cfp-1, clk-2, cpna-3, crml-1, cyld-1, daf-18, dagl-2, dcap-2, drsh-1, fem-3, gei-17, gld-3, glp-1, gon-14, gro-1, hsr-9, hxk-1, ikke-1, ima-1,
kin-18, kin-4, lag-1, lat-1, lem-3, lex-1, lin-45, meg-1, meg-2, meg-4, mes-1, mex-5, mex-6, mre-11, mtm-6, nish-1, nos-1, nyn-2, oma-2, orc-1, patr-1, pgap-1, pos-1, puf-5, puf-6,
pup-2, R05D3.8, rcor-1, rict-1, samp-1, sel-5, sin-3, slfl-5, spn-4, sqv-5, srgp-1, sur-2, tra-2, usip-1, usp-46, vps-39, wee-1.3, xpo-1, zif-1, ztf-8, zyg-11
